GO term: positive regulation of gene expression (part 1 of 2)
Species: Homo sapiens
Database: Gene Ontology annotations
Description: Any process that increases the frequency, rate or extent of gene expression. Gene expression is the process in which a gene's coding sequence is converted into a mature gene product (protein or RNA).
Identifier: GO:0010628
Parent terms: is a regulation of gene expression; is a positive regulation of macromolecule biosynthetic process
Regulates: positively regulates gene expression
Child terms with annotated genes: positive regulation of cytokine production (506); positive regulation of production of molecular mediator of immune response (115); negative regulation of heterochromatin formation (10); positive regulation of RNA splicing (32); positive regulation of translation (139); negative regulation of post-transcriptional gene silencing (18); negative regulation of gene silencing by regulatory ncRNA (21); positive regulation of oxytocin production (1); zygotic genome activation (1); positive regulation of gene expression, epigenetic (60); negative regulation of mRNA catabolic process (93); positive regulation of protein maturation (27); positive regulation of miRNA processing (5); positive regulation of 3'-UTR-mediated mRNA stabilization (6)
Aspect: biological process
Further genes annotated only to more specific terms: 744
Evidence codes: HDA high-throughput direct assay; HMP high-throughput mutant phenotype; IBA biological aspect of ancestor; IDA direct assay; IEA electronic annotation; IEP expression pattern; IGI genetic interaction; IMP mutant phenotype; IPI physical interaction; ISS sequence or structural similarity; NAS non-traceable author statement; TAS traceable author statement

Genes annotated directly (317):
- DLL1: acts upstream of, IDA (part of Notch signaling pathway) PMID:23839946
- AKT1: involved in, IMP (occurs in endothelial cell of vascular tree; has input MIA3; occurs in umbilical cord; occurs in endothelial cell of umbilical vein; has input MIA3) PMID:28341552; IEA; ISS (has input STUB1; occurs in brain) PMID:18292230
- RIPK1: involved in, IDA (has input RNAcentral:URS000050B527_9606; has input RNAcentral:URS0000315B13_9606; has input RNAcentral:URS00001BC212_9606) PMID:26020802
- SOX11: involved in, IMP PMID:19808959; IEA
- MAP2K2 (mitogen-activated protein kinase kinase 2): involved in, IMP (has input RNAcentral:URS00003768C5_9606) PMID:24375836
- SMILR: involved in, IMP (has input HAS2) PMID:27052414
- ACTA2: involved in, ISS (has input UniProtKB:E1C3A6)
- ATF4: involved in, IMP PMID:16445384; IEA
- TESC: involved in, IMP PMID:17717601
- LEF1: involved in, IDA PMID:16344550
- BMP4: involved in, IDA (has input HAND2) PMID:24906886; IDA (has input RNAcentral:URS0000394A9E_9606) PMID:24906886; IDA (has input RNAcentral:URS000075E6A6_9606) PMID:24906886; IDA (has input FGF2; occurs in endothelial cell of umbilical vein) PMID:28124060; 3 more
- PDCD10: involved in, IMP (has input DLL4; occurs in endothelial cell of umbilical vein; has input NOTCH4; has input HEY2; has input HES1) PMID:23388056
- CLEC7A (C-type lectin domain containing 7A): involved in, IDA (occurs in dendritic cell; has input CD86; occurs in dendritic cell; has input CD40) PMID:19358895
- VDR: involved in, IMP (has input KRT1; has input FLG) PMID:17223341; IMP (occurs in brain microvascular endothelial cell; has input SLC19A1) PMID:28885847
- EPHX2: involved in, IDA (has input HMGCR) PMID:18974052; IEA
- DLL4: acts upstream of, IDA (part of Notch signaling pathway) PMID:23839946 | involved in, IDA (has input HES1; occurs in endothelial cell of umbilical vein; has input NOTCH4; has input FLT1) PMID:23388056; IDA (occurs in aortic valve; part of aortic valve morphogenesis; has input TNF; occurs in endothelial cell) PMID:26491108; IDA (occurs in aortic valve; part of aortic valve morphogenesis; has input CASP3; occurs in endothelial cell) PMID:26491108; IDA (occurs in aortic valve; part of aortic valve morphogenesis; has input TNFSF10; occurs in endothelial cell) PMID:26491108; 1 more
- MED1 (mediator complex subunit 1): involved in, IMP (has input FLG) PMID:17223341; IDA (has input UniProtKB:P23611; occurs in primary cultured cell) PMID:17827210
- BRAF: involved in, IMP PMID:22065586
- MIR130A: acts upstream of, IGI with TGFB1 (has input TGFB1; occurs in smooth muscle cell of the pulmonary artery; part of cellular response to transforming growth factor beta stimulus) PMID:28467929; IGI with TGFB1 (has input CCN2; occurs in smooth muscle cell of the pulmonary artery; part of cellular response to transforming growth factor beta stimulus; has input ACTA2; occurs in smooth muscle cell of the pulmonary artery) PMID:28467929; IGI with TGFB1 (has input TGFBR1; occurs in smooth muscle cell of the pulmonary artery; part of cellular response to transforming growth factor beta stimulus) PMID:28467929
- CLDN19: involved in, IMP (occurs in retinal pigment epithelial cell; has input BEST1; occurs in retinal pigment epithelial cell; has input SLC38A11; occurs in retinal pigment epithelial cell) PMID:27593915
- F3: acts upstream of or within, IMP (has input CXCL8; part of negative regulation of interleukin-8 production) PMID:22556343; IMP (has input CCN2) PMID:22556343; IMP (has input SERBP1) PMID:22556343
- PPARGC1A: involved in, IDA (has input IDE; has input NRF1) PMID:23525105; IMP (has input TFAM; occurs in smooth muscle cell of the pulmonary artery) PMID:29182484
- IL32: acts upstream of or within, IDA (has input IFNL1) PMID:23729669
- DDRGK1: involved in, IMP (has input SAA2) PMID:23675531; IMP (has input CX3CL1) PMID:23675531
- AGR2: involved in, IMP (has input CDX2; has input AREG) PMID:22184114
- DKK1: involved in, IGI with ComplexPortal:CPX-1120, ComplexPortal:CPX-1134, APP, APP (occurs in cerebral cortex neuron; has input NAB2; occurs in cerebral cortex neuron; has input KLF10; occurs in cerebral cortex neuron) PMID:23164821; IGI with ComplexPortal:CPX-1120, ComplexPortal:CPX-1134, UniProtKB:P08592-PRO_0000000166, UniProtKB:P08592-PRO_0000000167 (occurs in cerebral cortex neuron; has input NAB2; occurs in cerebral cortex neuron; has input KLF10; occurs in cerebral cortex neuron) PMID:23164821; ISS (occurs in temporal cortex; has input EGR1; occurs in temporal cortex; has input FOS; occurs in temporal cortex); IEA
- MBIP: involved in, IDA (has input MMP7; has input MMP1; has input MMP9; has input MMP13) PMID:32963352
- PDGFB: involved in, IDA (has input NR4A3; occurs in aortic smooth muscle cell) PMID:23554459; ISS (occurs in smooth muscle cell of the pulmonary artery; part of cellular response to platelet-derived growth factor stimulus; has input HDAC1; occurs in smooth muscle cell of the pulmonary artery; part of cellular response to platelet-derived growth factor stimulus); ISS (occurs in smooth muscle cell of the pulmonary artery; has input PPARG; part of cellular response to platelet-derived growth factor stimulus)
- RPS3: involved in, IMP (has input UniProtKB:O88498; has input UniProtKB:P62817) PMID:20605787
- FN1: involved in, IDA (has input FN1; has input HSPG2; causally upstream of extracellular matrix organization) PMID:25834989
- SPRY2: involved in, IMP PMID:18070883
- CTCF: involved in, IMP PMID:18347100; IEA
- EGF: involved in, IDA PMID:25678558
- DNMT1: involved in, IMP PMID:18413740
- RHOXF2: involved in, IMP PMID:28171660; IEA
- MIR101-1: acts upstream of or within, IDA (has input BCL2L11; occurs in endothelial cell of umbilical vein) PMID:31934175; IDA (has input BAX; occurs in endothelial cell of umbilical vein) PMID:31934175; IDA (has input BAD; occurs in endothelial cell of umbilical vein) PMID:31934175
- NR0B2: involved in, IMP (has input NR0B2) PMID:19085950
- IL6: acts upstream of or within, IDA (has input RNAcentral:URS000019B0F7_9606; occurs in monocyte) PMID:27252421 | involved in, IGI with RNAcentral:URS00004E0808_9606 (has input TNF; part of positive regulation of tumor necrosis factor production; occurs in peripheral blood mononuclear cell) PMID:31886314; IGI with RNAcentral:URS00004E0808_9606 (has input IL1B; part of positive regulation of interleukin-1 beta production; occurs in peripheral blood mononuclear cell) PMID:31886314; IGI with RNAcentral:URS00004E0808_9606 (has input CXCL8; part of positive regulation of interleukin-8 production; occurs in peripheral blood mononuclear cell) PMID:31886314; IGI with RNAcentral:URS00004E0808_9606 (has input IL10; part of positive regulation of interleukin-10 production; occurs in peripheral blood mononuclear cell) PMID:31886314
- CCL2: involved in, ISS (part of chemokine (C-C motif) ligand 2 signaling pathway; occurs in artery)
- RIGI: involved in, IDA PMID:24409285
- MIR125A: involved in, IDA (has input CASP3; occurs in endothelial cell of umbilical vein) PMID:25116893
- TRAPPC2B (trafficking protein particle complex subunit 2B): involved in, IDA PMID:11134351
- GSN: involved in, IMP (has input TNFRSF10A; has input TNFRSF10B) PMID:22952982
- VPS35: involved in, IDA (has input DNM1L) PMID:26618722; IEA
- PHB1: involved in, IGI with FBXO7 (has input FBXO7) PMID:26310625
- LILRB1: involved in, IDA (has input CD80) PMID:18094328
- CTCFL: involved in, IDA PMID:18413740
- VSTM2A: involved in, IMP PMID:28052263; IEA
- ACTG1: involved in, IMP (occurs in endothelial cell; happens during angiogenesis) PMID:25705373
- MAPK14: involved in, IGI with TNF (has input RNAcentral:URS000071F654_9606; occurs in endothelial cell of umbilical vein) PMID:24299952; IMP (has input LGALS9; occurs in dendritic cell, human; happens during cellular response to virus; has input IL12B) PMID:25754930
- HSPA1B: involved in, IMP (has input KCNH2) PMID:25281747
- TP53: involved in, IDA PMID:15314173; IMP PMID:19160485; IDA (has input RNAcentral:URS00004F4657_9606) PMID:20332243; IDA (has input RNAcentral:URS000033F823_9606) PMID:26100857; 1 more
- CELF1: acts upstream of or within, IMP (has input AIFM1; occurs in enterocyte) PMID:26366374; ISS (occurs in epithelial cell of small intestine; has input TP53) PMID:30514107
- RAMP3: involved in, IGI with ComplexPortal:CPX-1134, CALCR (has input FOS) PMID:22500019
- PVT1: acts upstream of, IMP (has output FGF2; has input FGF2; has output CD151; has input CD151) PMID:28258379
- CXCL8: acts upstream of or within, IDA (has input FN1) PMID:29048659; IDA (has input VIM) PMID:29048659
- KRAS: involved in, IMP PMID:22065586
- TTBK1: involved in, IMP (has input CDK5R1; positively regulates protein kinase activator activity) PMID:19118186
- MIR34A: involved in, IDA (has input KCNK3; part of cellular response to hypoxia) PMID:27302634
- TGFBR3: involved in, IMP (occurs in vein endothelial cell; part of positive regulation of cell migration involved in sprouting angiogenesis; has input VEGFC; occurs in vein endothelial cell; part of positive regulation of cell migration involved in sprouting angiogenesis) PMID:30467960
- TLR2: involved in, IMP (occurs in mesenchymal stem cell; has input LGALS9) PMID:23817958
- WNT3: involved in, IDA (has input LMX1A) PMID:25640183; IEA
- LAMP3: involved in, IMP (part of response to interferon-alpha) PMID:23651994
- GCGR: acts upstream of or within, ISS (has input MFSD2A; occurs in liver; part of cellular response to starvation)
- MYD88: involved in, ISS (occurs in microglial cell; has input IL1B; part of cellular response to amyloid-beta); ISS (occurs in macrophage; positively regulates leukocyte activation involved in inflammatory response; part of cellular response to low-density lipoprotein particle stimulus; has input IL1B); ISS (occurs in macrophage; positively regulates leukocyte activation involved in inflammatory response; part of cellular response to low-density lipoprotein particle stimulus; has input CXCL1; occurs in macrophage); IEA
- RBMS3: involved in, IMP (has input CDH1; happens during defense response to tumor cell) PMID:28409548
- SLC26A9: involved in, IDA (has input SLC26A9) PMID:20658517
- MIR27B (microRNA 27b): involved in, IDA (has input INSIG1) PMID:26520906; IDA (has input HMGCS2) PMID:26520906; IDA (has input HMGCS1) PMID:26520906; IDA (has input INSIG2) PMID:26520906
- GATA5: involved in, ISS (has input ERBB2; occurs in heart; part of aortic valve morphogenesis); ISS (has input BMP4; occurs in heart; part of aortic valve morphogenesis); ISS (has input CDH5; occurs in heart; part of aortic valve morphogenesis); ISS (has input NOTCH1; part of aortic valve morphogenesis); 8 more
- INS: involved in, IGI with RNAcentral:URS00004AD914_9606, RNAcentral:URS00004BCD9C_9606 (has input INSR; occurs in striated muscle cell) PMID:25403480
- CLDN5: involved in, IMP (occurs in retinal blood vessel endothelial cell; has input CLDN1; occurs in retinal pigment epithelial cell; has input CLDN1) PMID:25323998; ISS; IEA
- TTN (titin): involved in, IMP (occurs in myoblast; has input IGF1) PMID:25152160
- E2F1: involved in, IDA PMID:15766563
- ANGPT1: involved in, IMP (occurs in microvascular endothelial cell) PMID:19148554
- MIR1246: acts upstream of, IDA (has input IL6; occurs in mesenchymal stem cell; has input CCL2; occurs in mesenchymal stem cell; has input CCL5) PMID:28159925
- CRP: involved in, IDA (has input UniProtKB:P79335) PMID:24141169
- ANK3: involved in, ISS PMID:18180363
- IAPP: involved in, IGI with ComplexPortal:CPX-3187, RAMP3, CALCR (has input FOS) PMID:22500019
- CUX2: involved in, ISS (occurs in cortical layer II; has input DLG4; has input GRIN2B; has input ACTB; occurs in cortical layer III); IEA
- TLR4: involved in, IMP (occurs in mesenchymal stem cell; has input LGALS9) PMID:23817958; ISS (occurs in microglial cell; has input IL1B; part of cellular response to amyloid-beta); ISS (occurs in microglial cell; has input CCL5); ISS (occurs in macrophage; positively regulates leukocyte activation involved in inflammatory response; part of cellular response to low-density lipoprotein particle stimulus; has input IL1B); 2 more
- NR5A1: involved in, IMP (has input SREBF1) PMID:23610160; IDA PMID:27378692
- ZNF580: involved in, IDA PMID:20382120; IDA PMID:21830064
- TREM2: acts upstream of or within, IMP (occurs in mature microglial cell; has input APOC1; part of regulation of lipid metabolic process; part of cellular response to lipid) PMID:32514138; IMP (occurs in mature microglial cell; has input LIPA; part of regulation of lipid metabolic process; part of cellular response to lipid) PMID:32514138; IMP (occurs in mature microglial cell; has input FABP5; part of regulation of lipid metabolic process; part of cellular response to lipid) PMID:32514138 | involved in, ISS (occurs in microglial cell; has input APOE; occurs in microglial cell; has input CST7; occurs in microglial cell); IEA
- MIR92A1: involved in, IMP (part of cellular response to tumor necrosis factor; has input VCAM1) PMID:22267480; IMP (part of cellular response to tumor necrosis factor; has input CCL2; occurs in endothelial cell of artery) PMID:22267480; IMP (part of cellular response to tumor necrosis factor; has input SELE; positively regulates leukocyte adhesion to arterial endothelial cell; occurs in endothelial cell of artery) PMID:22267480; IDA (has input VIM) PMID:24026406; 2 more
- CSF1: involved in, IDA PMID:10666185; IDA PMID:1739124; IEA
- CCL3 (C-C motif chemokine ligand 3): involved in, IDA (has input SELE; occurs in endodermal cell; has input MBP; occurs in endodermal cell; has input ITGAM) PMID:10706735
- NRXN1: involved in, IDA (has input RAC1; occurs in cerebral cortex neuron; has input FOS; occurs in cerebral cortex neuron; has input GRIN1) PMID:26078884
- IFNGR1: involved in, ISS (occurs in cerebral cortex; has input BACE1); IEA
- ZNF804A: involved in, IMP (part of neural stem cell; has input NLGN4X) PMID:27837918
- MIR27A: acts upstream of, IGI with SMAD5 (occurs in granulosa cell; part of positive regulation of Fas signaling pathway; has input FAS; occurs in granulosa cell; part of positive regulation of Fas signaling pathway) PMID:26400397
- MYCN: involved in, IDA (has input RNAcentral:URS000075DE64_9606) PMID:23308108
- CD74: involved in, IMP (occurs in vascular associated smooth muscle cell; has input CCL2) PMID:19423618
- IL4: involved in, ISS (occurs in microglial cell; has input MRC1; occurs in microglial cell; has input ARG1); ISS (occurs in microglial cell; has input CD36; occurs in microglial cell; has input IDE); ISS (has input NFAT5; occurs in microglial cell; occurs in presumptive midbrain; part of neuroinflammatory response); IEA
- MIR548C: involved in, IGI with RNAcentral:URS0000183BED_9606, RNAcentral:URS00002E177F_9606 (has input CDK2) PMID:28111633
- MAP2K1: involved in, IMP (has input PLVAP) PMID:15155804; IMP (has input RNAcentral:URS00003768C5_9606) PMID:24375836; IEA
- SEC16B: involved in, IMP (has input PEX3) PMID:21768384
- MITF: involved in, IDA PMID:22234890; IMP PMID:22234890; IMP PMID:22523078
- CDH5: involved in, IMP (has input ID1; occurs in endothelial cell of umbilical vein) PMID:26598555
- VEGFA: involved in, IDA (has input RNAcentral:URS0000507C9B_9606; occurs in endothelial cell of umbilical vein) PMID:22696064
- AMH: involved in, IMP PMID:14695376
- CD34: involved in, IEP (has input ITGAM) PMID:17261663
- SRY: involved in, IDA (has input NWD1) PMID:24681825
- BMPR1A: acts upstream of, IMP (occurs in microvascular endothelial cell; has input ID1) PMID:24882581
- NGF: involved in, IMP (has input UniProtKB:Q02765) PMID:16153003; ISS (has input CDKN1A) PMID:10362258
- ZNF683: involved in, IDA PMID:26179882
- BMP7: involved in, IDA (has input RNAcentral:URS0000759B6D_9606; occurs in endothelial cell of artery; occurs in coronary artery; has input RNAcentral:URS0000759B6D_9606; occurs in endothelial cell of umbilical vein) PMID:28124060
- ROCK1: involved in, IMP (has input BECN1) PMID:27853422; IMP (has input ACTA2; occurs in fibroblast of cardiac tissue; part of regulation of angiotensin-activated signaling pathway; has input FGF2; occurs in fibroblast of cardiac tissue) PMID:28679962; ISS (has input ACTA2; occurs in fibroblast of cardiac tissue; part of response to transforming growth factor beta)
- P2RX7: involved in, IMP PMID:22898868
- KCNQ1OT1: acts upstream of, IMP (occurs in mesenchymal stem cell of the bone marrow; has input RUNX2; part of osteoblast differentiation; occurs in mesenchymal stem cell of the bone marrow; has input BGLAP) PMID:30703347 | involved in, IGI with RNAcentral:URS000075DD0E_9606 (has input CACNA1C) PMID:30241939
- HMGA2: involved in, IDA PMID:18832382
- MIR223: involved in, IDA (has input NFIA; occurs in ventricular cardiac muscle cell; has input SLC2A4; occurs in ventricular cardiac muscle cell; part of positive regulation of D-glucose import across plasma membrane) PMID:20080987
- EMILIN1: involved in, ISS (occurs in aortic valve leaflet; part of aortic valve morphogenesis; has input CNMD; negatively regulates angiogenesis); ISS (occurs in aortic valve leaflet; part of aortic valve morphogenesis; has input COL18A1; negatively regulates angiogenesis); ISS (occurs in aortic valve leaflet; part of aortic valve morphogenesis; has input FBLN5; negatively regulates angiogenesis); ISS (occurs in aortic valve leaflet; part of aortic valve morphogenesis; part of positive regulation of extracellular matrix assembly; has input ELN); 1 more
- INHBA: involved in, IDA (has input RNAcentral:URS00000D864F_9606; occurs in cardiac muscle cell; has input RNAcentral:URS00004F4657_9606; occurs in cardiac muscle cell) PMID:23812417
- MIR501 (microRNA 501): acts upstream of, IDA (has input MMP7) PMID:27846906; IDA (has input CTNNB1) PMID:27846906; IDA (has input SOX9) PMID:27846906; IDA (has input LEF1) PMID:27846906; 1 more
- ATM: involved in, IMP (has input E2F1) PMID:28344092
- IL1A: involved in, IDA (occurs in mesenchymal stem cell; has input LGALS9) PMID:23817958
- MEF2C: involved in, IDA PMID:21556048; IDA PMID:9857019
- PAX6: involved in, IMP PMID:20592023; IEA
- MARK1: acts upstream of, IDA (has input CDH1) PMID:31281935
- MIR106A (microRNA 106a): acts upstream of, IMP (has input CEBPA; occurs in mesenchymal stem cell of adipose tissue; part of positive regulation of fat cell differentiation; has input PPARG; occurs in mesenchymal stem cell of adipose tissue) PMID:23399447
- ACTA1: involved in, ISS (has input UniProtKB:E1C3A6)
- NOG (noggin): involved in, ISS (has input CDKN1C; occurs in myocardium trabecular layer; occurs in myocardial compact layer); IEA
- EPHB2: involved in, ISS (has input FOS; occurs in neuron)
- NAMPT: acts upstream of, IDA (part of inflammatory response; occurs in aortic smooth muscle cell; has input NOS2) PMID:19727662
- MIR30B: involved in, IDA (has input TGFB2; occurs in blood vessel endothelial cell) PMID:28977001
- MIR205: acts upstream of, IDA (has input SERPINE1; occurs in endothelial cell) PMID:23800974
- MIR509-1: involved in, IGI with RNAcentral:URS0000183BED_9606, RNAcentral:URS0000614A9B_9606 (has input CDK2) PMID:28111633
- ROBO1: involved in, ISS (has input SLIT3; occurs in outflow tract; happens during heart valve development); ISS (has input NOTCH1; occurs in outflow tract; happens during heart valve development); ISS (has input HES1; occurs in outflow tract; happens during heart valve development); ISS (has input HEYL; occurs in outflow tract; happens during heart valve development); 1 more
- RNF207: involved in, IMP (has input KCNH2) PMID:25281747
- ACTC1: involved in, ISS (has input UniProtKB:E1C3A6)
- ADAM19: involved in, IDA (has input CDH1; occurs in trophoblast) PMID:19727588
- CALCOCO1: involved in, IDA PMID:16344550
- GJA1: acts upstream of, IMP (has input PCNA; occurs in vascular associated smooth muscle cell; occurs in aorta) PMID:28342807; IMP (has input MKI67; occurs in vascular associated smooth muscle cell; occurs in aorta) PMID:28342807
- MIR29B1: involved in, IDA (has input CRABP2; occurs in trabecular meshwork cell) PMID:19956414; IDA (has input TIMP3; occurs in trabecular meshwork cell) PMID:19956414; IGI with TGFB1 (has input MMP2; occurs in fibroblast of the aortic adventitia; part of cellular response to transforming growth factor beta stimulus; has input MMP9; occurs in fibroblast of the aortic adventitia) PMID:22269326
- KLF4 (KLF transcription factor 4): involved in, IGI with RNAcentral:URS00003768C5_9606 (has input NOS3; part of cellular response to tumor necrosis factor; occurs in endothelial cell of artery) PMID:22267480
- PLSCR1: involved in, IMP PMID:15308695
- MAPK11: involved in, IMP (has input LGALS9; occurs in dendritic cell, human; happens during cellular response to virus; has input IL12B) PMID:25754930
- SP1: involved in, IMP (has input NOS3; occurs in endothelial cell of umbilical vein) PMID:23802567; IMP (has input RNAcentral:URS0000233054_9606; occurs in pulmonary artery endothelial cell) PMID:24244514
- MIR506: acts upstream of, IDA (has input CDH1; part of positive regulation of cell adhesion molecule production) PMID:30210926
- TGFBR1: involved in, IMP (has input RNAcentral:URS0000160683_9606; has input RNAcentral:URS000043F622_9606; occurs in smooth muscle cell of the pulmonary artery) PMID:27162619; ISS
- GSK3B: acts upstream of, IMP (has input RELA) PMID:26315788; IMP (has input MMP9) PMID:27050373; IMP (has input CCND1) PMID:27050373 | involved in, ISS (has input NR3C1); IEA
- MAZ: involved in, IDA (has input XIAP; has input BCL2; has input MMP2; has input MMP9) PMID:25487955
- EGR1 (early growth response 1): involved in, IMP (has input RNAcentral:URS0000233054_9606; occurs in pulmonary artery endothelial cell) PMID:24244514
- MIR132 (microRNA 132): involved in, IDA (has input MMP9; occurs in endothelial cell of umbilical vein; has input ICAM1; occurs in endothelial cell of umbilical vein) PMID:24924687; IDA (has input UniProtKB:P10493; occurs in blood vessel endothelial cell; has input VEGFA; occurs in blood vessel endothelial cell; has input NRG1) PMID:25217442
- ADM2 (adrenomedullin 2): involved in, IDA (has input VEGFA; has input FLT1; has input KDR) PMID:20596610
- TFRC: involved in, IMP (occurs in epithelial cell; occurs in epithelial cell) PMID:23016877
- FGF8: involved in, TAS (has input WNT1; part of dopaminergic neuron differentiation) PMID:24431302
- AVP: involved in, IDA PMID:18538351
- SMAD4: involved in, IMP (has input FN1; occurs in trabecular meshwork cell; part of positive regulation of extracellular matrix assembly; has input LAMA5; occurs in trabecular meshwork cell) PMID:26747772
- WNT6: involved in, IMP PMID:20113781
- IFNG: acts upstream of or within, IDA (has input PPARG; occurs in macrophage) PMID:20164187 | involved in, HDA PMID:11487543; IDA (occurs in vascular associated smooth muscle cell; has input CD74; occurs in monocyte; has input CCL2; occurs in vascular associated smooth muscle cell) PMID:19423618; IGI with APP, MAPT, PSEN1 (occurs in hippocampal formation; has input ITGAX) PMID:19808651; IDA (has input LGALS9; occurs in peripheral blood mononuclear cell) PMID:20209097; 4 more
- ODAM: involved in, IMP (has input ROCK1; has input CDH1; occurs in ameloblast) PMID:25911094
- PIP: involved in, IDA (has input BCL2) PMID:10072505
- CDKN2B-AS1: involved in, IMP (has input CDH2; has input VIM) PMID:28344092
- BMPR1B: acts upstream of, IMP (occurs in mesenchymal stem cell of the bone marrow; has input RUNX2; part of osteoblast differentiation; occurs in mesenchymal stem cell of the bone marrow; has input SP7) PMID:28214897
- LRP3: involved in, IMP (occurs in bone marrow cell; has input ALPL; occurs in bone marrow cell; has input SPP1; occurs in bone marrow cell) PMID:28340487
- ZPR1: involved in, IMP PMID:22422766; IEA
- PF4: involved in, IDA PMID:10666185
- MAPK8: involved in, IMP PMID:22065586
- FBLN1: involved in, IDA (has input FBLN1; has input FN1; has input HSPG2; causally upstream of extracellular matrix organization) PMID:25834989
- CD3E: involved in, IMP PMID:23817958; IEA
- PSEN1: involved in, IGI with APP (has input PTEN; occurs in cerebral cortex; occurs in neuron) PMID:28008308; IGI with APP (occurs in microglial cell; has input PFKFB3) PMID:29061364
- BRCA1: involved in, IMP (occurs in endothelial cell of umbilical vein; has input NOS3) PMID:23415688
- HCFC1: involved in, IDA PMID:21285374
- GATA2: involved in, IMP (has input KDR; has output KDR) PMID:22499991; IMP (has input ICAM1; occurs in endothelial cell of umbilical vein; has input EDN1; occurs in endothelial cell of umbilical vein; has input VCAM1) PMID:27780851
- MIR140: acts upstream of or within, IDA (has input ERBB4) PMID:24530397 | involved in, IDA (has input SOD2; occurs in smooth muscle cell of the pulmonary artery) PMID:27021683
- NAT8: involved in, IMP PMID:19011241; IMP PMID:24556617
- STAP1: involved in, ISS (has input UniProtKB:P29477); IEA
- NTSR1: acts upstream of, IGI with NTS (has input RNAcentral:URS0000338542_9606) PMID:21806946
- SCX: involved in, ISS (has input UniProtKB:P28481); IEA
- CD36: involved in, ISS (occurs in macrophage; positively regulates leukocyte activation involved in inflammatory response; part of cellular response to low-density lipoprotein particle stimulus; has input CXCL1; occurs in macrophage); IEA
- NOTCH1: involved in, ISS (occurs in aortic valve; part of aortic valve morphogenesis; has input SOX9); IEA
- NOS3: acts upstream of positive effect, ISS (occurs in aortic valve; part of aortic valve morphogenesis; has input SOX9); ISS (occurs in aortic valve; has input HEY1) PMID:23583836
- MIR640: involved in, IDA (has input KDR; occurs in blood vessel endothelial cell) PMID:26879375
- SNF8: involved in, IMP (has input RILP) PMID:22978549
- ALOX12B: involved in, IMP PMID:22441738
- CD28: involved in, IMP (occurs in mesenchymal stem cell; has input LGALS8; has input LGALS9) PMID:23817958
- PIK3CB: acts upstream of or within, IMP PMID:25139353
- MIR21: involved in, IDA (has input BCL2) PMID:21376256; IDA (has input VEGFA) PMID:27708252
- MIR133A1: involved in, IDA (has input ADRA1A; occurs in mesenchymal stem cell; part of cardiocyte differentiation; has input ADRA1B; occurs in mesenchymal stem cell) PMID:23069713
- CSF2: involved in, IDA PMID:10666185
- PRKN: involved in, IMP (has input IMPDH2) PMID:19725078; IMP (has input TPI1) PMID:19725078
- MIR769: acts upstream of, IDA (has input MYC) PMID:27470346; IDA (has input CCND1) PMID:27470346
- HINFP: involved in, IMP PMID:14585971; IMP PMID:17974976; IEA
- BMP6: involved in, IMP (has input ID1; occurs in endothelial cell of umbilical vein) PMID:26598555
- GPER1: involved in, IMP (has input CDKN1A; has input CCND1) PMID:23840305; ISS
- CLU: involved in, ISS (has input UniProtKB:A6I0Z0; occurs in cerebral cortex); ISS (occurs in cerebral cortex neuron; has input UniProtKB:A6I0Z0; occurs in cerebral cortex neuron; has input UniProtKB:D4A4F4; occurs in cerebral cortex neuron)
- HOXD3: involved in, IMP PMID:12836255
